Organism: Gallus gallus
Source: miRDB v6.0
Method: targets predicted by MirTarget, scored from 50 to 100; a score above 80 is most likely real

Predicted targets, score 80 to 90 (85):
ACACA, ACVR1C, ADARB2, ADAT1, AK2, AMOTL1, ANKRD11, AOC3, AP2B1, ARB2A, B4GALNT3, CADM3, CCDC39, CELF5, CELF6, CHD2, CLCN3, CNNM4, CNP, CNTN1, COG1, COG7, CUL2, DENND2D, DLL4,
DOT1L, EFR3B, EIF4G1, ELAVL2, F13A1, FAH, FAM126A, FOXK1, GJD4, IGSF9B, INTS6L, ISL1, KBTBD2, KCNH6, KCNQ5, KIF5B, KLF4, LOC121106448, MAP3K13, MICAL1, MYBL1, NAA50, NKAIN4, NOS2, NT5C1A,
NXPH3, OTX1, PABIR1, PDAP1, PHF19, PLXNA4, RBFOX2, RGL4, RIMS4, RIT1, RNF152, RPS6KA2, RXFP3, SBK3, SLC17A5, SRGAP2, SRPRB, SYNGR3, SYT12, TAF8, TBC1D14, TEAD3, TMEM74, TMPRSS13, TMPRSS3,
TNRC18, TNS1, TTYH3, TUSC5, UGDH, VGLL2, VMA21, WNK2, XKR6, ZMAT4

Predicted targets, score 90 to 100 (33):
RAB11FIP3, AGA, TRIB2, YTHDC1, CNGA2, ERBB4, TRAF3, RBM10, PRIMPOL, SOCS6, NOBOX, SSU72, CNBP, WDR81, KBTBD11, TAF4B, PLCG2, CLDN23, SRPX2, ARVCF, FBXO44, GIP, RHOBTB2, UBAP2L, FAM20B,
VWCE, ATRN, RIMS3, ASH1L, PIK3R2, RAB39B, IL34, SRSF1

Transcript models since retired from RefSeq, score 80 or more (112):
XM_420019, XM_015277955, XM_015288009, XM_015285945, XM_015286112, XM_015289721, XM_015289435, XM_015292610, XM_015289636, XM_015292961, XM_015291477, XM_015283791, XM_015279767, XM_015275168, XM_004937722, XM_015283742, XM_015288046, XM_015301230, XM_015287823, XM_015277962, XM_015291475, XM_015291481, XM_015283741, XM_015289884, XM_015290281,
XM_015292286, XM_015286116, XM_015279768, XM_015289621, XM_015292959, XM_015288075, XM_015286014, XM_015283379, XM_004935875, XM_015297840, XM_015291478, XM_015287818, XM_015277145, XM_015284690, XM_001235028, XM_015284688, XM_015286110, XM_015284687, XM_015292292, XM_015291479, XM_015286013, XM_414166, XM_015292957, XM_015275164, XM_001234035,
XM_015277961, XM_015291482, XM_015291476, XM_015279771, XM_015297154, XM_015289630, XM_015291483, XM_015291480, XM_004943257, XM_015288062, XM_015288794, XM_015287962, XM_015286093, XM_417224, XM_015288343, XM_422275, XM_015281434, XM_015299730, XM_015278139, XM_004937723, XM_015275161, XM_015286115, XM_015294536, XM_015276536, XM_015288401,
XM_015277959, XM_015275159, XM_416546, XM_015289883, XM_015279773, XM_004937725, XM_015284689, XM_015288799, XM_015291472, XM_015288813, XM_015288060, XM_015280736, XM_015287979, XM_015292960, XM_015278493, XM_015291732, XM_015295692, XM_015292281, XM_015298758, XM_015299613, XM_015282737, XM_015288065, XM_015285871, XM_015277146, XM_015275169,
XM_015279774, XM_004937731, XM_015280671, XM_015288805, XM_015294532, XM_015286120, NM_204907, XM_015291484, XM_015288085, XM_015279772, XM_015291252, XM_015286119

microRNA: gga-miR-12240-5p
